# cytarabine

Organism: Homo sapiens
Source: DSigDB
Evidence: PubChem bioassay activity

Targets (7):
- MDM4 (MDM4 regulator of p53)
- JAK2 (Janus kinase 2)
- EHMT2 (euchromatic histone lysine methyltransferase 2): Potency 11.2202 uM
- TDP1 (tyrosyl-DNA phosphodiesterase 1): Potency 0.0366 uM; Potency 0.0411 uM; Potency 0.0944 uM; Potency 0.1189 uM
- AR (androgen receptor): Ratio Potency (uM) 7.76062 uM
- MDM2 (MDM2 proto-oncogene)
- NCOA3 (nuclear receptor coactivator 3): IC50 7.533 uM
